# Metabolism of carbohydrates

Organism: Homo sapiens
Source: Harmonizome dataset Reactome Pathways 2024
Set type: pathway
Association: protein-pathway associations from curated pathways
Measurement: association by literature curation

Genes (290):
AAAS, ABCC5, ABO, ACAN, ADPGK, AGL, AGRN, AKR1A1, AKR1B1, ALDH1A1, ALDOA, ALDOB, ALDOC, ARSB, B3GALT1, B3GALT2, B3GALT4, B3GALT5, B3GALT6, B3GAT1, B3GAT2, B3GAT3, B3GNT2, B3GNT3, B3GNT4,
B3GNT7, B4GALNT2, B4GALT1, B4GALT2, B4GALT3, B4GALT4, B4GALT5, B4GALT6, B4GALT7, B4GAT1, BCAN, BGN, BPGM, CALM1, CD44, CEMIP, CHP1, CHPF, CHPF2, CHST1, CHST11, CHST12, CHST13, CHST14, CHST15,
CHST2, CHST3, CHST5, CHST6, CHST7, CHST9, CHSY1, CHSY3, CRYL1, CSGALNACT1, CSGALNACT2, CSPG4, CSPG5, DCN, DCXR, DERA, DSE, DSEL, ENO1, ENO2, ENO3, ENO4, EPM2A, EXT1, EXT2,
FBP1, FBP2, FMOD, FUT1, FUT2, FUT3, FUT4, FUT5, FUT6, FUT7, FUT9, G6PC1, G6PC2, G6PC3, G6PD, GAA, GALE, GALK1, GALNS, GALT, GAPDH, GAPDHS, GBE1, GCK, GCKR,
GLB1, GLB1L, GLB1L2, GLB1L3, GLCE, GLYCTK, GNPDA1, GNPDA2, GNS, GPC1, GPC2, GPC3, GPC4, GPC5, GPC6, GPI, GUSB, GYG1, GYG2, GYS1, GYS2, HAS1, HAS2, HAS3, HEXA,
HEXB, HGSNAT, HK1, HK2, HK3, HKDC1, HMMR, HPSE, HPSE2, HS2ST1, HS3ST1, HS3ST2, HS3ST3A1, HS3ST3B1, HS3ST4, HS3ST5, HS3ST6, HS6ST1, HS6ST2, HS6ST3, HSPG2, HYAL1, HYAL2, HYAL3, IDS,
IDUA, KERA, KHK, LALBA, LUM, LYVE1, MAN2B1, MAN2B2, MAN2C1, MANBA, NAGLU, NCAN, NDC1, NDST1, NDST2, NDST3, NDST4, NHLRC1, NUP107, NUP133, NUP153, NUP155, NUP160, NUP188, NUP205,
NUP210, NUP214, NUP35, NUP37, NUP42, NUP43, NUP50, NUP54, NUP58, NUP62, NUP85, NUP88, NUP93, NUP98, OGN, OMD, PAPSS1, PAPSS2, PC, PCK1, PCK2, PFKFB1, PFKFB2, PFKFB3, PFKFB4,
PFKL, PFKM, PFKP, PGAM1, PGAM2, PGD, PGK1, PGK2, PGLS, PGM1, PGM2, PGM2L1, PGP, PHKA1, PHKA2, PHKB, PHKG1, PHKG2, PKLR, PKM, POFUT3, POFUT4, POM121, POM121C, PPP1R3C,
PPP2CA, PPP2CB, PPP2R1A, PPP2R1B, PPP2R5D, PRELP, PRKACA, PRKACB, PRKACG, PRPS1, PRPS1L1, PRPS2, PYGB, PYGL, PYGM, RAE1, RANBP2, RBKS, RHCE, RHD, RPE, RPEL1, RPIA, RPS27A, SDC1,
SDC2, SDC3, SDC4, SEC13, SEH1L, SGSH, SHPK, SLC26A1, SLC26A2, SLC2A1, SLC35B2, SLC35B3, SLC35D2, SLC37A1, SLC37A2, SLC37A4, SLC9A1, SORD, ST3GAL1, ST3GAL2, ST3GAL3, ST3GAL4, ST3GAL6, ST6GALNAC6, STAB2,
TALDO1, TKFC, TKT, TPI1, TPR, UBA52, UBB, UBC, UGP2, UST, UXS1, VCAN, XYLB, XYLT1, XYLT2

Link: https://reactome.org/PathwayBrowser/#/R-HSA-71387
